Organism: Danio rerio
Source: Alliance of Genome Resources curated wild-type expression
Aspect: zebrafish anatomy

Genes expressed here (29):
- foxe1 (forkhead box E1): (Larval:Day 5, RNA in situ) PMID:36994096; (Larval:Day 4, RNA in situ) PMID:36994096
- slc17a9b (solute carrier family 17 member 9b): (Hatching:Long-pec, RNA in situ); (Pharyngula:High-pec, RNA in situ)
- plagx (pleiomorphic adenoma gene X): (Hatching:Long-pec, RNA in situ) PMID:16378757
- eya1 (EYA transcriptional coactivator and phosphatase 1): (Hatching:Long-pec, RNA in situ) PMID:16458879; (Larval:Protruding-mouth, RNA in situ) PMID:16458879
- plod2 (procollagen-lysine, 2-oxoglutarate 5-dioxygenase 2): (Hatching:Long-pec, RNA in situ) PMID:17056240
- aspn (asporin (LRR class 1)): (Pharyngula:High-pec, RNA in situ); (Larval:Day 5, RNA in situ); 1 more
- col27a1a (collagen, type XXVII, alpha 1a): (Hatching:Long-pec, RNA in situ); (Pharyngula:High-pec, RNA in situ)
- acp5a (acid phosphatase 5, tartrate resistant a): (Larval:Days 21-29, expression assay) PMID:16458082
- pkdccb (protein kinase domain containing, cytoplasmic b): (Hatching:Long-pec, RNA in situ) PMID:23559552
- fgf8a (fibroblast growth factor 8a): (Adult, RNA in situ) PMID:17448458
- sox9a (SRY-box transcription factor 9a): (Hatching:Long-pec, RNA in situ) PMID:15944192; (Pharyngula:High-pec, RNA in situ) PMID:16049113
- ugdh (UDP-glucose 6-dehydrogenase): (Hatching:Long-pec, RNA in situ) PMID:14736743
- rad21a (RAD21 cohesin complex component a): (Juvenile:Days 45-89, RNA in situ) PMID:19723591
- epd (ependymin): (Larval:Day 5, RNA in situ)
- mir214a (microRNA 214a): (Larval:Days 7-13, RNA in situ) PMID:29487295; (Larval:Days 14-20, RNA in situ) PMID:29487295
- igfbp2a (insulin like growth factor binding protein 2a): (Hatching:Long-pec, RNA in situ); (Pharyngula:High-pec, RNA in situ); 1 more
- mgp (matrix Gla protein): (Juvenile:Days 30-44, RNA in situ) PMID:16458082
- col2a1a (collagen, type II, alpha 1a): (Hatching:Long-pec, RNA in situ) PMID:35142342
- acana (aggrecan a): (Larval:Protruding-mouth, RNA in situ) PMID:15003632
- c8a (complement C8 alpha chain): (Hatching:Long-pec, RNA in situ); (Pharyngula:High-pec, RNA in situ); 1 more
- lpla (lipoprotein lipase a): (Larval:Day 5, RNA in situ)
- ggctb (gamma-glutamylcyclotransferase b): (Larval:Day 5, RNA in situ); (Pharyngula:High-pec, RNA in situ); 1 more
- mfsd2aa (MFSD2 lysolipid transporter A, lysophospholipid a): (Larval:Day 5, RNA in situ)
- si:dkey-184a18.5 (si:dkey-184a18.5): (Hatching:Long-pec, RNA in situ); (Pharyngula:High-pec, RNA in situ)
- matn4 (matrilin 4): (Larval:Day 5, RNA in situ)
- plod1a (procollagen-lysine, 2-oxoglutarate 5-dioxygenase 1a): (Hatching:Long-pec, RNA in situ) PMID:17056240
- plag1 (pleiomorphic adenoma gene 1): (Hatching:Long-pec, RNA in situ) PMID:16378757
- cyp1d1 (cytochrome P450, family 1, subfamily D, polypeptide 1): (Pharyngula:High-pec, RNA in situ); (Hatching:Long-pec, RNA in situ)
- apof (apolipoprotein F): (Hatching:Long-pec, RNA in situ); (Pharyngula:High-pec, RNA in situ)

Further genes annotated to more specific terms (81):
atoh8, bglap, bhlhe41, bmper, cacnb4b, ccn2a, ccn2b, churc1, cnmd, col10a1a, col11a1a, col11a1b, col11a2, col1a1a, col1a2, col5a1, col9a2, creb3l2, ctsk, cyp26b1, dact1, dcn, ddr2a, ddr2b, dlx2a,
dnmt3ab, dre-mir-183, emilin1b, enpp2, epyc, fam20b, fgfr3, foxc1b, gata3, gdf5, gsc, hdac4, hspa12b, ids, ihha, ihhb, irf6, jun, kdm6a, loxl3b, matn1, mir140, mir27a, msmo1, nog3,
pcna, pds5b, plxnb2a.1, ptch1, ptch2, rspo2, rspo3, runx2a, runx2b, satb2, sec23a, six1b, slc5a12, slc5a8l, smc1al, smc3, sox10, sox9b, spp1, st3gal4, tgds, tgfb3, ucmaa, ucmab, uxs1,
wnt5b, wnt9a, wwtr1, xylt1, zfhx3b, zfhx4

Structure: chondrocranium
Anatomical cluster that is part of the cranium and composed of cartilage and cartilage replacement bones.
Identifier: ZFA:0001424
Synonyms: chondocranium
Parent terms: is a anatomical cluster; part of cranium
Child terms with annotated genes: mesethmoid bone (1); pterosphenoid (4); basioccipital (2); pterotic (6); supraoccipital (1); kinethmoid bone (1); chondrocranium cartilage (82)
